GO Biological Process Annotations 2025
Organism: Homo sapiens
Source: Harmonizome
curated annotations of genes with biological processes

## nuclear division
The division of a cell nucleus into two nuclei, with DNA and other nuclear contents distributed between the daughter nuclei. (Gene Ontology, GO_0000280)
Genes: KLHDC8B

## negative regulation of cilium-dependent cell motility
Genes: EPPIN, SEMG1

## sodium-dependent organic cation transport
The directed, sodium-dependent, movement of organic cations into, out of or within a cell, or between cells, by means of some agent such as a transporter or pore. (Gene Ontology, GO_0070715)
Genes: SLC22A5

## regulation of glutamate metabolic process
Any process that modulates the frequency, rate or extent of glutamate metabolic process. (Gene Ontology, GO_2000211)
Genes: ATCAY, NR1H4

## maintenance of nucleus location
Genes: SIRT1

## purine deoxyribonucleoside catabolic process
The chemical reactions and pathways resulting in the breakdown of any one of a family of organic molecules consisting of a purine base covalently bonded to a sugar deoxyribose (a deoxyribonucleoside). (Gene Ontology, GO_0046124)
Genes: PPY, XDH

## N-terminal protein lipidation
The covalent attachment of a lipid group to the amino terminus of a protein. (Gene Ontology, GO_0006498)
Genes: PPM1A, PPM1B

## negative regulation of glutamate secretion
Any process that stops, prevents, or reduces the frequency, rate or extent of the controlled release of glutamate. (Gene Ontology, GO_0014050)
Genes: GRM7, TRH

## regulation of reciprocal meiotic recombination
Any process that modulates the frequency, rate or extent of recombination during meiosis. Reciprocal meiotic recombination is the cell cycle process in which double strand breaks are formed and repaired through a double Holliday junction intermediate. (Gene Ontology, GO_0010520)
Genes: PRDM9, RAD51AP1

## atrioventricular node cell development
The process whose specific outcome is the progression of an atrioventricular (AV) node cell over time, from its formation to the mature state. (Gene Ontology, GO_0060928)
Genes: BMPR1A, MAML1, TBX5

## columnar/cuboidal epithelial cell development
The process whose specific outcome is the progression of a columnar/cuboidal epithelial cell over time, from its formation to the mature structure. A columnar/cuboidal epithelial cell is a cell usually found in a two dimensional sheet with a free surface. Columnar/cuboidal epithelial cells take on the shape of a column or cube. (Gene Ontology, GO_0002066)
Genes: IL6ST, ROS1, SRC

## regulation of progesterone secretion
Any process that modulates the frequency, rate or extent of progesterone secretion. (Gene Ontology, GO_2000870)
Genes: GDF9

## lipid droplet fusion
Genes: CIDEA, CIDEB, CIDEC, LDAH, PNPLA2

## positive regulation of triglyceride transport
Genes: LPCAT3, PRAP1

## negative regulation of t-circle formation
Genes: RTEL1, TERF2, XRCC5

## enucleation
The process in which nucleated precursor cells lose their nucleus. (Gene Ontology, GO_0090601)
Genes: NEMP1

## glomerulus vasculature development
The biological process whose specific outcome is the progression of a glomerulus vasculature from an initial condition to its mature state. This process begins with the formation of the glomerulus vasculature and ends with the mature structure. The glomerulus vasculature is composed of the tubule structures that carry blood or lymph in the glomerulus. (Gene Ontology, GO_0072012)
Genes: ANGPT1, ANGPT2, CD34, OSR1, PECAM1, TEK

## miRNA transport
Genes: HNRNPA2B1, TGFBR2, YBX1

## pronephric nephron tubule morphogenesis
The process in which the anatomical structures of a pronephric nephron tubule are generated and organized from an epithelium. A pronephric nephron tubule is an epithelial tube that is part of the pronephric nephron. (Gene Ontology, GO_0039008)
Genes: AHI1

## GDP-D-mannose biosynthetic process from fructose-6-phosphate
Genes: PMM2, SLPI

## mitotic cleavage furrow formation
Genes: RHOA

## positive regulation of eye pigmentation
Any process that activates or increases the frequency, rate or extent of establishment of a pattern of pigment in the eye of an organism. (Gene Ontology, GO_0048075)
Genes: HPS4

## lycopene metabolic process
Genes: BCO2

## positive regulation of synaptic transmission, dopaminergic
Any process that activates, maintains or increases the frequency, rate or extent of dopaminergic synaptic transmission, the process of communication from a neuron to another neuron across a synapse using the neurotransmitter dopamine. (Gene Ontology, GO_0032226)
Genes: FLOT1

## peptidyl-lysine demalonylation
The process of removing a malonyl group (CO-CH2-CO) from an malonylated lysine residue in a peptide or protein. (Gene Ontology, GO_0036047)
Genes: SIRT5

## chorio-allantoic fusion
The cell-cell adhesion process in which the cells of the chorion fuse to the cells of the allantois. (Gene Ontology, GO_0060710)
Genes: BMP5, BMP7, WNT7B

## positive regulation of glutamate metabolic process
Any process that activates or increases the frequency, rate or extent of glutamate metabolic process. (Gene Ontology, GO_2000213)
Genes: NR1H4

## regulation of cell maturation
Any process that modulates the frequency, rate or extent of cell maturation. (Gene Ontology, GO_1903429)
Genes: CLEC7A, LRRK2, TCP11, TCP11X1, TCP11X2

## positive regulation of vacuolar transport
Any process that activates or increases the frequency, rate or extent of vacuolar transport. (Gene Ontology, GO_1903337)
Genes: SNAPIN

## basolateral protein secretion
Genes: AP1B1, AP1G1, AP1M2, AP1S1

